L-histidine biosynthetic process
Schizosaccharomyces pombe, Gene Ontology annotations

The chemical reactions and pathways resulting in the formation of L-histidine, 2-amino-3-(1H-imidazol-4-yl)propanoic acid.

Identifier: GO:0000105
Synonyms: histidine anabolism; histidine biosynthesis; histidine formation; histidine synthesis
Parent terms: is a amino acid biosynthetic process; is a aromatic amino acid biosynthetic process; is a imidazole-containing compound metabolic process; is a proteinogenic amino acid biosynthetic process
Aspect: biological process
Evidence codes: EXP inferred from experiment; IBA biological aspect of ancestor; IEA electronic annotation; IGI genetic interaction; IMP mutant phenotype; ISO sequence orthology

Genes annotated directly (8):
- his1 (ATP phosphoribosyltransferase): involved in, IGI with SGD:S000000857 PMID:7732725; IEA; IBA
- his2 (histidinol dehydrogenase His2): involved in, IMP PMID:15704224; EXP PMID:17248775; IEA; IBA
- his3 (bifunctional histidinol-phosphate aminotransferase/imidazole acetol phosphate transaminase His3): involved in, IMP PMID:16444015; IEA
- his4 (imidazoleglycerol-phosphate synthase): involved in, IEA; ISO
- his5 (imidazoleglycerol-phosphate dehydratase His5): involved in, IEA; IBA
- his6 (1-(5-phosphoribosyl)-5-): involved in, IEA; IBA
- his7 (phosphoribosyl-AMP cyclohydrolase/phosphoribosyl-ATP pyrophosphohydrolase His7): involved in, IGI with UniProtKB:P06989 PMID:8299169; IEA; IBA
- SPOM_SPCC1672.01 (histidinol-phosphatase): involved in, IEA; IBA
